SULT6B1 (Homo sapiens): relations recorded in curated interaction databases

SULT6B1 interacts with EMB (BioGRID) [PMID 33961781].